Organism: Mus musculus
Source: miEAA, miRTarBase mature

microRNAs (9):
mmu-miR-297b-3p, mmu-miR-3105-3p, mmu-miR-466a-3p, mmu-miR-466d-3p, mmu-miR-466e-3p, mmu-miR-466n-3p, mmu-miR-467g, mmu-miR-669f-3p, mmu-miR-669m-3p

microRNA set: Dcdc2a
